# HP_VISUALLY_INDUCED_SEIZURE

Organism: Homo sapiens
Source: MSigDB 2026.2.Hs, Human Phenotype Ontology

Visually-induced seizure. Seizures evoked by visual stimuli. This includes clinical seizures induced by strobe lighting, television and other screens, flickering environmental lighting and self-induction by causing a strobe effect. [https://orcid.org/0000-0002-1735-8178, PMID:11422340]

Members (22):
- CACNB4 (calcium voltage-gated channel auxiliary subunit beta 4)
- CHD2 (chromodomain helicase DNA binding protein 2)
- CILK1 (ciliogenesis associated kinase 1)
- CLCN2 (chloride voltage-gated channel 2)
- CPA6 (carboxypeptidase A6)
- CPLX1 (complexin 1)
- EFHC1 (EF-hand domain containing 1)
- GABRA1 (gamma-aminobutyric acid type A receptor subunit alpha1)
- GABRD (gamma-aminobutyric acid type A receptor subunit delta)
- GABRG2 (gamma-aminobutyric acid type A receptor subunit gamma2)
- JRK (Jrk helix-turn-helix protein)
- KCNQ3 (potassium voltage-gated channel subfamily Q member 3)
- KCTD7 (potassium channel tetramerization domain containing 7)
- MED16 (mediator complex subunit 16)
- PCDH19 (protocadherin 19)
- SCN1A (sodium voltage-gated channel alpha subunit 1)
- SCN1B (sodium voltage-gated channel beta subunit 1)
- SCN2A (sodium voltage-gated channel alpha subunit 2)
- SCN8A (sodium voltage-gated channel alpha subunit 8)
- SCN9A (sodium voltage-gated channel alpha subunit 9)
- SLC9A6 (solute carrier family 9 member A6)
- TBC1D24 (TBC1 domain family member 24)

Exact source: HP:0020216
